GO term: glycosaminoglycan metabolic process
Species: Sus scrofa
Database: Gene Ontology annotations
Description: The chemical reactions and pathways involving glycosaminoglycans, any of a group of linear polysaccharides composed of repeating disaccharide units.
Identifier: GO:0030203
Synonyms: glycosaminoglycan metabolism
Parent terms: is a aminoglycan metabolic process
Child terms with annotated genes: peptidoglycan metabolic process (5); glycosaminoglycan biosynthetic process (17); glycosaminoglycan catabolic process (20); hyaluronan metabolic process (23)
Aspect: biological process
Evidence codes: IBA biological aspect of ancestor; IEA electronic annotation

Genes annotated directly (4):
- HEXA (hexosaminidase subunit alpha): involved in, IBA; IEA
- CLN6 (CLN6 transmembrane ER protein): involved in, IEA
- HEXB (hexosaminidase subunit beta): involved in, IBA
- GNS (glucosamine (N-acetyl)-6-sulfatase): involved in, IEA

Further genes annotated to more specific terms (41):
HYAL4 HYAL3 PGLYRP3 B4GALT7 UGDH ITIH1 TNFAIP6 HMMR IDS HS3ST1 B3GAT3 HS3ST3B1 GUSB ABCC5 ITIH3 PXYLP1 TGFB1 HYAL2 HS3ST3A1 CD44 CEMIP TGDS UXS1 ITIH5 LOC100523177
PGLYRP2 ITIH2 SGSH CEMIP2 B3GALT6 HAS3 HS3ST2 HAS1 LYVE1 EXT1 HYAL1 ITIH4 PGLYRP4 SLC9A1 PGLYRP1 HAS2
